Disease: infantile parkinsonism-dystonia 2
Species: Rattus norvegicus
Database: Rat Genome Database disease ontology annotations
Description: A movement disease characterized by parkinsonism, dystonia, poor fine motor skills, and autonomic dysfunction including abnormal sweating, cold extremities, and poor sleep that has material basis in homozygous mutation in the SLC18A2 gene on chromosome 10q25.3.
Identifier: DOID:0070490
Synonyms: brain dopamine-serotonin vesicular transport disease; brain monoamine vesicular transport disease; PKDYS2; SLC18A2-RELATED CONDITION
Parent terms: is a autosomal recessive disease; is a dopamine transporter deficiency syndrome
Evidence codes: ISO sequence orthology

Genes annotated directly (2):
- Gata1 (GATA binding protein 1): ISO from ClinVar PMID:25741868
- Slc18a2 (solute carrier family 18 member A2): ISO from OMIM; ISO from ClinVar PMID:23363473
